# axoneme assembly

Organism: Sus scrofa
Source: Gene Ontology annotations
Aspect: biological process
Evidence codes: IBA biological aspect of ancestor; IEA electronic annotation

The assembly and organization of an axoneme, the bundle of microtubules and associated proteins that forms the core of cilia (also called flagella) in eukaryotic cells and is responsible for their movements.

Genes annotated directly (2):
- CCDC40 (coiled-coil domain 40 molecular ruler complex subunit): involved in, IEA; IBA
- RSPH9 (radial spoke head component 9): involved in, IEA; IBA

Genes annotated directly: involved in, IBA (8):
- CPLANE2 (ciliogenesis and planar polarity effector complex subunit 2)
- DCLK2 (doublecortin like kinase 2)
- DNAAF1 (dynein axonemal assembly factor 1)
- JHY (junctional cadherin complex regulator)
- LRGUK (leucine rich repeats and guanylate kinase domain containing)
- RSPH6A (radial spoke head 6 homolog A)
- TTLL3 (tubulin tyrosine ligase like 3)
- TTLL8 (tubulin tyrosine ligase like 8)

Genes annotated directly: involved in, IEA (11):
DRC1, IFT56, FOXJ1, CFAP46, DCX, HOATZ, CCDC13, PIERCE2, PIERCE1, STK36, SPACA9

Genes annotated directly: involved in, IBA; IEA (4):
- RSPH4A (radial spoke head component 4A)
- DRC4 (dynein regulatory complex subunit 4)
- SPAG16 (sperm associated antigen 16)
- RP1

Further genes annotated to more specific terms (51):
ODAD2, LRRC23, DRC9, CFAP91, LRRC61, SPEF2, CCDC39, DNAI1, CFAP97D1, CFAP20, DNAH1, CFAP65, CFAP206, DNAH17, DNAI4, DAW1, CFAP43, CFAP58, DNAH3, DNAI3, SPAG17, DRC2, TBC1D21, ODAD3, TTLL1,
CFAP157, CCDC146, ODAD4, DNAH2, CEP131, DNAI2, DNAH12, DNAAF5, TTLL5, TPGS1, MEIG1, CFAP44, DNAAF6, ZMYND10, DNAH7, DNAAF4, ZMYND12, DNAAF2, DNAJB13, DRC7, MNS1, DNAAF3, DNAAF19, ODAD1, DNAAF11,
BBOF1

Identifier: GO:0035082
Synonyms: ciliary axoneme assembly; cilium axoneme assembly; flagellar axoneme assembly; flagellum axoneme assembly
Parent terms: is a microtubule bundle formation; is a cellular component assembly; part of cilium assembly
Child terms with annotated genes: sperm axoneme assembly (24); radial spoke assembly (2); axonemal dynein complex assembly (28); axonemal central apparatus assembly (4)
